Organism: Schizosaccharomyces pombe
Source: PomBase single-locus phenotype annotations

Genes whose perturbation gives this phenotype (2):
- gms1 (Golgi UDP-galactose transmembrane transporter Gms1): gms1delta (deletion, microscopy) PMID:11447596
- pck2 (protein kinase C Pck2): pck2::LEU2 (disruption, Not assayed or wild type, microscopy) PMID:10504305

Further genes annotated to more specific terms (3):
orb6, act1, bgs4

Phenotype: decreased cell wall thickness during vegetative growth
A physical cellular phenotype observed in the vegetative growth phase of the life cycle in which the fungal-type cell wall is thinner than normal.
Identifier: FYPO:0002163
Synonyms: reduced cell wall thickness during vegetative growth; thin cell wall during vegetative growth
Parent terms: is a abnormal cell wall thickness during vegetative growth
Child terms with annotated genes: decreased cell wall thickness at cell tip during vegetative growth (3)
